Organism: Mus musculus
Source: Enrichr library ENCODE TF ChIP-seq 2015
Set type: target genes near binding peaks of a transcription factor in ChIP experiments
Resource: http://genome.ucsc.edu/ENCODE/downloads.html

Genes (1901):
0610039K10Rik, 0610040F04Rik, 1110002L01Rik, 1110046J04Rik, 1600012H06Rik, 1600014C23Rik, 1700001K23Rik, 1700025G04Rik, 1700028I16Rik, 1700056E22Rik, 1700066M21Rik, 1700072O05Rik, 1700102H20Rik, 1700122O11Rik, 1700125G22Rik, 1810062G17Rik, 1810064F22Rik, 2210416O15Rik, 2310010J17Rik, 2410004B18Rik, 2810002D19Rik, 2900060B14Rik, 3300005D01Rik, 4831440E17Rik, 4833418N02Rik,
4921531C22Rik, 4930405A21Rik, 4930444M15Rik, 4930506C21Rik, 4930522O17Rik, 4930543E12Rik, 4930558J18Rik, 4930599N23Rik, 4931420L22Rik, 4931440P22Rik, 4932435O22Rik, 4933405E24Rik, 4933416M07Rik, 4933433G15Rik, 4933440J02Rik, 5031425E22Rik, 5031434O11Rik, 5033406O09Rik, 5730403I07Rik, 5730405O15Rik, 5730460C07Rik, 5830418P13Rik, 5930438M14Rik, 6030498E09Rik, 6530411M01Rik,
9130008F23Rik, 9230112J17Rik, 9330020H09Rik, 9330117O12Rik, 9330179D12Rik, 9530027J09Rik, 9530052E02Rik, A230072C01Rik, A330035P11Rik, A3galt2, A930009A15Rik, A930017M01Rik, A930018P22Rik, A930024E05Rik, AB124611, Abca3, Abcb4, Abcb6, Abcc4, Abcc5, Abcc6, Abcf1, Abcg4, Abhd11, Abhd13,
Abhd16a, Abhd2, Abhd5, Abi1, Acat3, Acbd3, Ache, Ackr1, Acot2, Acp5, Acsl4, Acsl5, Acss1, Actb, Actr2, Actrt3, Adam10, Adam30, Adamts10, Adamts3, Adamts6, Adat3, Adcy6, Adgre5, Adm2,
Adnp, Ado, Adpgk, Adss1, Aff1, Aff3, Aff4, Aftph, Agfg2, Ago1, Ahsa2, AI427809, AI467606, AI747448, Aif1, Aifm1, Airn, Ak8, Akap8l, Akirin1, Akna, Akr1b1, Aldoa, Alg9, Als2,
Alyref2, Amd1, Amd2, Amdhd1, Amdhd2, Amer1, Angpt1, Angptl4, Ankrd33b, Ankrd44, Ankrd48, Ankrd55, Ankrd61, Anp32a, Antxr2, Anxa2, Anxa5, Anxa7, Aox1, Ap1s3, Ap2a1, Ap3m2, Ap4m1, Apbb3, Aph1a,
Apobec1, Appl2, Aqp9, Arap3, Arel1, Arhgap12, Arhgap25, Arhgap45, Arhgdib, Arhgef40, Arid1a, Arid1b, Arid5a, Arih1, Arl4a, Arl4d, Arl5c, Arl6ip5, Arl8a, Armc7, Armcx3, Arnt, Arpc2, Arrb1, Arsg,
Art3, Art4, Artn, Asb1, Asic4, Asxl1, Asxl2, Atat1, Atf1, Atf3, Atf6, Atg2a, Atl2, Atp13a3, Atp1b2, Atp2a3, Atp2b4, Atp2c1, Atp6v0a1, Atp6v0c, Atp6v0c-ps2, Atp6v0d1, Atp6v0e, Atp6v1e1, Atp6v1g2,
Atp7a, Atp8a1, Atrx, Avpi1, AW011738, AW549877, AY074887, Azi2, Azin1, B230206H07Rik, B2m, B3gnt2, B3gnt3, B4galnt2, B9d2, Babam2, Bach1, Bak1, Baz1a, Bbln, Bbs5, BC005537, BC016423, BC028528, BC037032,
BC048644, BC051226, BC056474, BC065397, Bcat2, Bcl11a, Bcl2l11, Bcl2l13, Bcl7c, Bhlhe40, Bid, Birc2, Bloc1s2, Bloc1s4, Bloc1s5, Bltp1, Bltp2, Bltp3a, Blvrb, Bmf, Bnip3l, Bora, Braf, Brd2, Bsdc1,
Btbd9, Btg2, Btk, Btnl10, C030034I22Rik, C030037D09Rik, C1galt1, C330018D20Rik, C3ar1, C4bp-ps1, C920009B18Rik, Caap1, Cab39l, Calm2, Calml3, Calr, Camk1d, Camk2n2, Cand2, Capg, Capn2, Capn7, Capza2, Cask, Casp3,
Cat, Catsperd, Cbfa2t3, Cbl, Cbs, Cbx8, Ccdc126, Ccdc141, Ccdc186, Ccdc38, Ccdc39, Ccdc63, Ccdc77, Ccdc87, Ccdc9b, Ccl27a, Ccnd2, Ccnd3, Ccnt1, Ccr1, Ccr3, Ccrl2, Ccs, Cd151, Cd180,
Cd226, Cd274, Cd276, Cd3d, Cd3g, Cd44, Cd74, Cd82, Cd99l2, Cdc42ep2, Cdc42ep3, Cdc42ep4, Cdc6, Cdca2, Cdh24, Cdk11b, Cdk20, Cdkl4, Cdkn1b, Cdr2, Cdr2l, Cebpe, Cebpz, Cela1, Cenpa,
Cenph, Cenpp, Cep120, Cep350, Cep55, Cep70, Cers2, Ces2g, Cfap52, Cfl1, Cflar, Chac2, Chd1, Chd3, Chfr, Chmp1b2, Chpf, Chst11, Churc1, Cib1, Cimap1c, Cish, Cited4, Cks2, Clca1,
Clca4c-ps, Clcn3, Clcn7, Cldn13, Clec10a, Clec4e, Clhc1, Clic1, Clic4, Clk3, Cln8, Cltc, Clybl, Cmas, Cmtm6, Cmtm7, Cmtr1, Cnnm2, Cnot10, Cnot6l, Cnot8, Cnr2, Colec11, Comt, Coq5,
Coq7, Cox6a1, Cox6a2, Cpa3, Cpap, Cpox, Cpsf2, Cpt1a, Crebrf, Creg1, Crisp1, Crk, Crlf2, Crlf3, Csk, Csrnp1, Csrp1, Cst3, Ctdnep1, Cth, Ctns, Ctps2, Ctse, Ctso, Ctu2,
Cuedc1, Cwc25, Cxcl5, Cxxc1, Cyb5a, Cyp17a1, Cyp4b1, Cyp4b1-ps2, Cyp4f13, Cyp4x1, Cyren, Cysltr1, Cyth4, D16Ertd472e, D17H6S53E, D430020J02Rik, Daam1, Dapp1, Daxx, Dbp, Dbt, Dbx2, Dcaf1, Dcaf11, Dcaf5,
Dcaf7, Dck, Dclre1c, Dctpp1, Ddah2, Ddit3, Ddit4, Ddost, Ddx24, Ddx3y, Defb8, Degs1, Dennd2c, Dennd4a, Dennd4b, Dennd6a, Depdc1b, Dgat1, Dhrs7, Dhx16, Diablo, Diaph3, Dipk2a, Disp2, Dkkl1,
Dleu2, Dll4, Dlx1, Dmwd, Dnaaf11, Dnaja2, Dnaja4, Dnajb2, Dnajc1, Dnase1l1, Dnase2a, Dock10, Dock11, Dock7, Dock8, Dock9, Dohh, Dok2, Dph3, Dr1, Dsc2, Dstn, Dtymk, Dus3l, Dusp1,
Dusp10, Dusp12, Dusp16, Dusp28, Dusp3, Dusp8, Dxo, E130102H24Rik, E130215H24Rik, E230016M11Rik, E2f1, E2f2, E2f3, E330033B04Rik, E4f1, Eaf1, Eapp, Ears2, Eci2, Ect2, Eef2, Efs, Egln2, Egr1, Egr2,
Egr3, Ehbp1l1, Ehd3, Ehd4, Ehf, Eif2ak1, Eif4ebp1, Ell2, Elmo3, Elovl5, Elp5, Emc9, Eml3, Enpp5, Entrep3, Epb41, Epb42, Epg5, Epor, Eprs1, Eps15l1, Erap1, Erbin, Erln, Ern1,
Ero1a, Erv3, Esco2, Esrra, Esyt2, Erf, Etohd2, Evi5, Exoc7, Ezr, F2, F2r, F8, F8a, Fads3, Fam117a, Fam117b, Fam169a, Fam246a, Fam25a, Fam3a, Fam50a, Fam53a, Fam53b, Fam78a,
Fam89b, Fance, Fbxl12, Fbxl17, Fbxl18, Fbxo11, Fbxo3, Fbxo31, Fbxo34, Fbxo36, Fbxw11, Fbxw4, Fcer1a, Fcf1, Fech, Fem1al, Fermt3, Fez2, Fgd3, Fgf11, Fgf2, Fgf21, Fhip1b, Fkbp1a, Fli1,
Flna, Flot1, Flt3l, Fn3k, Fnip1, Fos, Fosb, Foxh1, Foxn2, Foxo3, Frat2, Frrs1, Fscb, Ftdc2, Fth1, Ftl1, Fto, Fundc2, Fut1, Gab3, Gadd45a, Gadd45g, Gal3st2b, Gapt, Gar1,
Gas5, Gata1, Gatc, Gbp3, Gbp7, Gcc1, Gcdh, Gch1, Gclm, Gdf9, Gdpgp1, Gemin8, Gfap, Gfod1, Gfpt1, Gid8, Gja6, Gk, Gla, Glb1, Glo1, Gm10432, Gm10731, Gm10804, Gm11346,
Gm11696, Gm11747, Gm13032, Gm13363, Gm14137, Gm14164, Gm14207, Gm14634, Gm15471, Gm15708, Gm15850, Gm15880, Gm16023, Gm16675, Gm17801, Gm19434, Gm19557, Gm19619, Gm19705, Gm2061, Gm20756, Gm2093, Gm2848, Gm3219, Gm4285,
Gm5420, Gm5475, Gm5547, Gm6034, Gm6416, Gm6607, Gm6644, Gm7367, Gm7616, Gmeb1, Gna13, Gnai3, Gnat2, Gnl1, Gnpnat1, Gnptab, Golga5, Golm1, Gpatch2l, Gpbp1, Gpr132, Gpr146, Gpr174, Gpr82, Gps2,
Gpx1, Grap2, Grcc10, Gripap1, Grk2, Grk5, Grm4, Grm6, Gse1, Gsn, Gtf2b, Gtf2h2, Gtf3c6, Gtpbp2, Gtpbp6, Gucd1, Guk1, Gusb, Gsr, Gypa, Gypc, H1f8, H2-D1, H2-DMa, H2-DMb2,
H2-K1, H2-L, H2-M3, H2-T22, H2-T23, H2-T24, Hacd3, Hacd4, Hace1, Hadh, Haus4, Haus8, Havcr2, Hbb-b1, Hbb-b2, Hbb-y, Hcfc2, Ppox, Hdac5, Heca, Hemgn, Herc6, Herpud2, Hexa, Hexim2,
Hif1a, Hif3a, Higd1a, Hint3, Hivep1, Hk2, Hmbs, Hmces, Hmg20a, Hmg20b, Hmga1, Hmga1b, Hmga2-ps1, Hmgb2, Hmox1, Hnrnpab, Hnrnph2, Hnrnpll, Homer1, Hotair, Hps4, Hsd17b11, Hsd3b1, Hsp90ab1, Hyal2,
Hyal3, Hycc1, Hyou1, I730030J21Rik, I830077J02Rik, Iba57, Ibtk, Icam2, Icam4, Icam5, Icmt, Idh1, Idnk, Idua, Ier3, Ier5, Ifi27, Ifi27l2b, Ifi35, Ifi47, Ifitm2, Ifngr2, Ifrd2, Ift172, Ift20,
Igf1r, Igfbp6, Igtp, Ikbkg, Il1b, Il1bos, Il1r1, Il3ra, Il4, Il6, Il9r, Ilf3, Ilrun, Impact, Inafm1, Ing5, Inka1, Ino80c, Ints6l, Irag2, Irf2, Irf2bp2, Irf2bpl, Irf9, Irgm1,
Irgm2, Irgq, Irs2, Isca1, Isg15, Isg20, Itga2b, Itga5, Itgb2, Itgb3, Itgb7, Itih3, Itm2b, Itpk1, Itpr3, Jade1, Jdp2, Jmy, Junb, Jund, Kansl1l, Kat2b, Kat6a, Kbtbd7, Kcnk6,
Kcnn4, Kcnq1, Kctd10, Kctd11, Kctd20, Kctd21, Kctd9, Kdg4, Kdm1a, Kdm2b, Kdm2a, Kdm5a, Rbp2, Kdm5b, Kdm6b, Kdm8, Kel, Mpp1, Kif21b, Kif23, Kif24, Kif3b, Kifc1, Klc4, Klf1, Klf10,
Klf11, Klf13, Klf3, Klf6, Klhdc3, Klhl12, Klhl15, Klhl21, Klhl22, Klhl24, Klhl6, Klhl8, Klra1, Mafa, Kmt2a, Kmt2c, Kmt2e, Ksr1, Lamc1, Lamtor4, Laptm4a, Laptm5, Larp1, Lcp2, Lct,
Lefty1, Lekr1, Leprot, Letm2, Lgals1, Lgals3bp, Lgals4, Lgals6, Lgals7, Lgals8, Lgals9, Lgmn, Lig4, Limd2, Litaf, Lnpep, Lockd, Lonp1, Lonrf1, Lpcat2, Lpin1, Lpin2, Lrp10, Lrrc1, Lrrc2,
Lrrc39, Lrrc66, Lrrc75a, Lrrc8c, Lrrc8d, Lsm2, Lst1, Ly6g5b, Ly6g6f, Ly96, Lyl1, Lyn, Lyset, Lzts2, Macroh2a3, Maff, Mafg, Mafk, Maml3, Man2a1, Man2a2, Man2b1, Manba, Map1lc3a, Map3k1,
Map3k11, Map3k14, Map3k20, Mapk6, Mapk9, Marchf6, Mark2, Mast1, Mat2b, Mbd2, Mbd6, Mblac2, Mbnl1, Mbnl2, Mbtps2, Mcm7, Mcph1, Me2, Mea1, Mecr, Med13, Med14, Med21, Med4, Med7,
Mef2a, Mef2d, Meig1, Mepce, Metrnl, Mettl3, Mettl6, Mfsd2b, Mfsd6, Mgat4b, Mgst3, Mia2, Mical1, Micall2, Micos10, Micu2, Mid1ip1, Mier3, Mill2, Milr1, Mindy2, Minpp1, Mios, Mir132, Mir142,
Mir1892, Mir1894, Mir1900, Mir1933, Mir212, Mir219a-1, Mir21a, Mir22, Mir223hg, Mir22hg, Mir3069, Mir3103, Mir3109, Mir503hg, Mir5123, Mir5135, Mir762, Mir9-2, Mir9-2hg, Mir98, Mirlet7f-2, Mirt1, Misfa, Misfadt, Mlec,
Mllt1, Mllt3, Mmd, Mmgt2, Mmp27, Mns1, Moap1, Mob1a, Mob3c, Mgat1, Mon1a, Morf4l2, Morrbid, Mospd1, Mov10, Mpc1, Mpzl2, Mr1, Mrgbp, Mrgpre, Mrpl1, Mrpl16, Mrpl2, Mrpl38, Mrpl52,
Mrps18b, Mrps23, Ms4a2, Msantd2, Msh5, Msh6, Msi2, Msl1, Msn, Mst1, Mst1r, Mta2, Mta3, Mtfr1, Mtmr12, Mtmr14, Mtmr4, Mturn, Mus81, Mvb12b, Mx2, Mxi1, Mycbp2, Myh10, Myl12a,
Mylip, Mynn, Nmi, Myo9b, Myocos, Mzt1, N4bp2, N4bp2l1, Naa15, Naa30, Naaa, Naaladl1, Nabp1, Naca, Nadk2, Naga, Nampt, Napa, Narf, NAT6, Nat9, Natd1, Nav1, Ncapg2, Nckipsd,
Ndel1, Ndfip1, Ndrg1, Ndst2, Ndufa1, Ndufaf7, Neat1, Nedd4, Neil1, Neu1, Neurl1b, Nfe2l2, Nfkbia, Nfkbil1, Nherf1, Nhlrc4, Niban1, Niban2, Nin, Ninj1, Ninl, Nkiras1, Nkiras2, Nmrk1, Nmt2,
Noct, Nol8, Nop53, Nprl3, Nr1d1, Nr1d2, Nr2f1, Nr2f1os, Nr4a2, Nrap, Nrgn, Nrip1, Nrm, Nrros, Nsmaf, Nsun4, Nt5dc3, Nub1, Nucb1, Nucks1, Nudt18, Nudt19, Nudt2, Nup153, Nup58,
Nupr1, Nwd1, Nxn, Nxpe3, Nxpe4, Nxpe5, Oaf, Oas3, Oasl2, Ocrl, Ogfr, Ogfrl1, Optc, Or10j3b, Or2y3, Or4e2, Or52z1, Or6k2, Or6p1, Ormdl3, Osbpl2, Oser1, Osm, Ostf1, Otud7b,
Oxct1, Oxnad1, Oxsr1, P2rx7, P2ry14, Pacc1, Pacsin1, Padi3, Pak6, Pank2, Parl, Parp10, Parp12, Parp16, Parp4, Parvb, Pawr, Pck2, Pcnx3, Pcx, Pcyox1l, Pdcd1lg2, Pdcd2, Pdcd4, Pde4a,
Pdgfb, Pdhb, Pdk1, Pdlim7, Pdp2, Pdzd7, Peak1, Per1, Pes1, Pf4, Pgap6, Pgm2l1, Pgpep1, Pgs1, Pheta2, Phf10, Phf13, Phgdh, Pi16, Picalm, Pif1, Pigq, Pik3cb, Pik3r1, Pik3r6,
Pikfyve, Pim1, Pip4p1, Pithd1, Pitpnc1, Pitrm1, Pja2, Pkd1l2, Pkd1l3, Pkd2l2, Pkm, Pkn2, Pla2g6, Plaa, Plagl2, Plcb4, Plcl2, Plek, Plekha2, Plekha4, Plekha6, Plekhg3, Plekho2, Plet1, Plgrkt,
Plin2, Plin3, Plk3, Pln, Plpp1, Plscr2, Plxna1, Pmaip1, Pml, Pmvk, Pnma3, Pnrc1, Pnrc2, Pofut1, Poldip3, Polr1h, Polr1has, Polr3g, Popdc2, Pou2f1, Ppan, Ppard, Ppbp, Ppif, Ppm1a,
Ppm1k, Ppp1r10, Ppp1r14a, Ppp1r15a, Ppp1r35, Ppp1r37, Ppp1r9b, Ppp2ca, Ppt2, Prdm10, Prdx2, Prdx3, Preb, Prelid2, Primpol, Prkab1, Prkce, Pkd1, Prkd2, Prkd3, Prmt6, Prpf4b, Prr13, Prr3, Prrt1,
Prss50, Psat1, Psg16, Pskh1, Psma4, Psma5, Psmb1, Psmb8, Psmb9, Psme2, Psme4, Psmf1, Ptbp3, Ptk2b, Ptov1, Ptp4a1, Ptpa, Ptpn13, Ptpn2, Ptpn6, Ptpn7, Ptpra, Ptprc, Ptprcap, Ptprj,
Ptprs, Ptprv, Pttg1ip, Rab10, Rab11b, Rab11fip1, Rab14, Rab40c, Rab42, Rab4a, Rab5a, Rab5c, Rabgef1, Rabggta, Rac2, Rai1, Ralgapa1, Ranbp2, Rap1a, Rapgef6, Rara, Rars1, Rasa3, Rasal1, Rasgef1c,
Rassf1, Rbbp7, Rbck1, Rbks, Rbm3, Rbm3os, Rbm43, Rbm48, Rbm5, Rcn1, Rchy1, Rcsd1, Rdm1, Rec8, Rel, Rela, Relb, Rem2, Reps2, Resf1, Rexo2, Rfc2, Rfesd, Rfx5, Rgl2,
Rgs1, Rgs18, Rhag, Rhbdf2, Rhd, Rhoa, Rhob, Rictor, Riiad1, Ring1, Ripk3, Ripply1, Ripply3, Rmc1, Rmdn3, Rnase6, Rnaseh2a, Rnd2, Rnf113a1, Rnf123, Zfp36, Rnf166, Rnf186, Rnf31, Rngtt,
Rnu11, Rnu12, Rom1, Rpe, Rpgrip1l, Rpl15, Rpl35, Rpl36a, Rpl41, Rpp25, Rpp38, Rps15a, Rps27a, Rps4x, Rreb1, Rrp1, Rsad2, Rsph3a, Rsrp1, Rtf2, Rybp, S100a10, S1pr1, S1pr2, Sack1d,
Samd14, Samd9l, Samsn1, Sapcd1, Sars1, Scamp4, Scarb2, Scarna13, Scd4, Scmh1, Scrt1, Sde2, Sec11c, Sec14l1, Sec14l2, Secisbp2l, Selenbp1, Selenoi, Selenok, Selenos, Selplg, Senp2, Senp6, Septin1, Septin8,
Serf2, Serinc3, Serpinb9, Sesn2, Sesn3, Setd7, Setdb2, Sfmbt1, Sft2d1, Sfxn3, Sgf29, Sgip1, Sgsh, Sh2d4b, Sh3bgrl, Sh3gl1, Sh3glb1, Shb, Shfl, Shkbp1, Shld1, Shpk, Shq1, Siae, Siglech,
Sik1, Sik3, Simc1, Sirt1, Six5, Skil, Slc10a3, Slc11a2, Slc12a4, Slc12a6, Slc16a10, Slc16a6, Slc17a4, Slc17a5, Slc18a2, Slc1a4, Slc22a15, Slc22a23, Slc22a3, Slc22a4, Slc22a8, Slc25a21, Slc25a33, Slc25a36, Slc25a38,
Slc25a43, Slc25a44, Slc25a51, Slc25a53, Slc26a1, Slc26a11, Slc29a1, Slc2a1, Slc2a3, Slc2a5, Slc30a10, Slc30a5, Slc34a3, Slc35a4, Slc35e2, Slc35g3, Slc37a1, Slc38a12, Slc38a5, Slc40a1, Slc43a2, Slc43a3, Slc45a3, Slc46a1, Slc46a3,
Slc48a1, Slc4a1, Slc52a3, Slc60a2-ps2, Slc67a1, Slc68a2, Slc6a9, Slc7a11, Slc7a1, Slc7a5, Slc9a9, Slfn14, Slfn5, Smad5, Smap2, Smarca2, Smg5, Smg6, Smim1, Smim13, Smim14, Smim3, Smim5, Smpd1, Smyd1,
Snap23, Snhg10, Snhg16, Snrpc, Snrpd3, Sntb2, Snx12, Snx30, Snx32, Snx9, Socs1, Socs5, Sod2, Sofu1, Sord, Sos2, Sp140, Sp4, Spa17, Spaca9, Spag9, Speer4f1, Spi1, Spink4, Spire1,
Spire2, Spn, Spns3, Spred2, Spta1, Sptb, Sptbn1, Sptbn4, Sptssa, Spty2d1, Add1, Srebf2, Srgn, Srp14, Srr, Srrd, Srsf1, Srsf7, Ss18l2, Ssbp3, St3gal1, St3gal2, St3gal5, St7, Stab2,
Stag2, Stat1, Stat3, Stat5b, Stc2, Steep1, Stim1, Stk32a, Stk40, Stoml2, Stx11, Stx1a, Stx4a, Stx8, Stxbp1, Sucnr1, Sult6b2, Supt16, Supt3, Susd6, Suv39h1, Suv39h2, Syap1, Syf2, Syk,
Syvn1, Tab1, Tab3, Tacc1, Taco1, Taf12, Taf4, Taf7, Tagln2, Taldo1, Tango2, Tap1, Tap2, Tapbp, Tars1, Tasl, Tatdn2, TAZ, Tbc1d15, Tbc1d22b, Tbc1d24, Tbc1d25, Tbc1d31, Tbcc, Tbl1x,
Tbl1xr1, Tbl3, Tbp, Tceanc, Tcn2, Tcp11l1, Tcp11l2, Tcta, Tdrd9, Tdrp, Tedc2, Tef, Tekt1, Tent5a, Tex2, Tfap4, Tfb1m, Tfe3, Tfg, Tfip11, Tfr2, Tgfb1, Tgif1, Tgif2, Tgm2,
Thap6, Them6, Thra, Ticam1, Tifa, Tigit, Tinf2, Tiparp, Tiprl, Tle6, Tlk1, Tlnrd1, Tm9sf2, Tmc6, Tmc8, Tmem120b, Tmem123, Tmem131l, Tmem140, Tmem144, Tmem14c, Tmem164, Tmem198, Tmem217, Tmem219,
Tmem250, Tmem38b, Tmem40, Tmem50b, Tmem64, Tmem71, Tmem86a, Tmem95, Tmod1, Tmod3, Tmppe, Tmt1a, Tmx1, Tnf, Tnfaip1, Tnfaip2, Tnfrsf14, Tnfrsf17, Tnik, Tnip3, Tnks, Tnp2, Tnpo1, Tnrc6c, Tob2,
Tom1l1, Top2b, Tor1aip1, Tor1aip2, Tpm4, Tpp1, Tpt1, Trap1a, Trappc9, Treml1, Treml2, Trerf1, Trex1, Triap1, Trib3, Trim10, Trim12c, Trim15, Trim16, Trim26, Trim30a, Trim34a, Trim39, Trim56, Trim58,
Trim65, Trim8, Trip12, Trp53cor1, Trp53inp1, Trp53inp2, Tsc22d3, Tsc22d4, Tspan32, Tspan5, Ttc12, Ttc17, Ttc39a, Ttc7, Tti2, Ttll12, Ttpal, Tuba1c, Tuba4a, Tut4, Twf2, Txk, Txn2, Txnip, Txnrd2,
U2surp, Uap1, Uba3, Uba7, Ubald2, Ubb, Ubc, Ube2a, Ube2b, Ube2f, Ube2h, Ube2i, Ube2l6, Ube2o, Ube2v1, Ube2w, Ube3b, Ube4a, Ubfd1, Uba52, Ubl5, Ublcp1, Ubp1, Ubxn4, Uckl1os,
Ucp2, Ugcg, Unc13d, Unc93b1, Upf3b, Upp1, Uqcc5, Uqcrq, Usf1, Uso1, Usp14, Usp15, Usp19, Usp22, Usp25, Usp32, Usp36, Usp9x, Utp14a, Uty, Uxt, Vapa, Vars1, Vat1, Vcf1,
Vcf2, Vcl, Vmo1, Vps11, Vps13a, Vps37b, Vps45, Vwa5a, Wapl, Wars1, Wars2, Was, Washc1, Wbp2, Wdfy1, Wdfy2, Wdr13, Wdr25, Wdr27, Wdr37, Wdr43, Wdr44, Wdr81, Wdr83, Wdtc1,
Wee1, Whamm, Whr1, Wnk4, Wsb2, Wwp2, Xaf1, Xbp1, Xkr9, Xpnpep1, Xpo6, Xpo7, Xrn1, Xrn2, Ybx3, Yipf4, Ypel2, Ypel3, Ypel5, Ythdf3, Ywhah, Ywhaz, Zbtb12, Zbtb18, Zbtb21,
Zbtb37, Zbtb39, Zbtb5, Zbtb7a, Zc3hav1, Zcchc2, Zcwpw1, Zdhhc13, Zdhhc9, Zeb2, Zeb2os, Zfand3, Zfp1, Zfp106, Zfp13, Zfp219, Pex1, Zfp275, Zfp282, Zfp316, Zfp335, Zfp341, Zfp36l1, Zfp36l2, Zfp385a,
Zfp40, Zfp51, Zfp54, Zfp605, Zfp609, Zfp62, Zfp622, Zfp655, Zfp667, Zfp69, Zfp740, Zfp784, Zfp945, Zfp957, Zfpm1, Zfx, Zfyve1, Zfyve27, Zmat1, Znrf3, Zrsr2-ps1, Zscan10, Zswim6, Zswim8, Zwint

Gene list: ETS1 MEL cell line mm9
